GO term: oligodendrocyte differentiation
Species: Macaca mulatta
Database: Gene Ontology annotations
Description: The process in which a relatively unspecialized cell acquires the specialized features of an oligodendrocyte. An oligodendrocyte is a type of glial cell involved in myelinating the axons of neurons in the central nervous system.
Identifier: GO:0048709
Parent terms: is a glial cell differentiation; part of central nervous system development
Child terms with annotated genes: oligodendrocyte development (19); spinal cord oligodendrocyte cell differentiation (1); oligodendrocyte cell fate commitment (1)
Aspect: biological process
Evidence codes: IBA biological aspect of ancestor; IEA electronic annotation

Genes annotated directly (3):
- PTPRZ1 (protein tyrosine phosphatase receptor type Z1): involved in, IBA
- SHH (sonic hedgehog signaling molecule): involved in, IBA
- SOX9 (SRY-box transcription factor 9): involved in, IBA

Genes annotated directly: involved in, IEA (7):
TPPP NTRK2 SLC8A3 MIOS CDK5 VTN OLIG2

Further genes annotated to more specific terms (18):
B4GALT5 B4GALT6 CLU CNTN1 CNTNAP1 EIF2B1 EIF2B2 EIF2B3 EIF2B4 EIF2B5 FA2H GPM6B MYRF PLP1 SOX10 SOX13 TENM4 TGFB1
